Organism: Homo sapiens
Source: Harmonizome dataset DISEASES Text-mining Gene-Disease Association Evidence Scores
Set type: disease
Association: gene-disease associations from automated text-mining of biomedical literature
Measurement: association by text-mining

Genes (62):
COL17A1, CD79A, COL7A1, KRT3, GALNT6, LAMB4, SRRM1, LAMA3, SERPINH1, PKP3, GALNT1, MUC16, GOSR2, CFP, HSPG2, PTGER3, NID1, TNFRSF1B, DSG3, LAMB2, KERA, B4GALNT1, COL4A2, MUC7, COL4A6,
DST, KRT13, MED28, MUC5B, IL2RA, KRT4, LAMC2, HLA-C, HLA-DQB3, PTGER4, TGFB1, C3, COL4A4, COL4A1, IFNG, P2RY2, ITGB4, TNF, TNFRSF21, LORICRIN, MMP7, ITGA6, LUM, TLR5, CD68,
LAX1, DSP, COL4A3, DSG1, TGM1, SLC17A5, LAD1, LTF, ITGB2, DCXR, CFB, ITGAE

Set: cicatricial pemphigoid
A bullous skin disease characterized by skin lesions and scaring and located_in mucous membranes and located_in skin. (Human Disease Ontology, DOID_11656)
